# CAA codon-amino acid adaptor activity

Organism: Candida dubliniensis CD36
Source: Gene Ontology annotations
Aspect: molecular function
Evidence codes: ISM sequence model

A triplet codon-amino acid adaptor activity that recognizes a CAA codon.

Genes annotated directly (4):
- tQ(UUG)1: enables, ISM PMID:9023104
- tQ(UUG)2: enables, ISM PMID:9023104
- tQ(UUG)3: enables, ISM PMID:9023104
- tQ(UUG)4: enables, ISM PMID:9023104

Identifier: GO:0033427
Parent terms: is a triplet codon-amino acid adaptor activity
